Organism: Homo sapiens
Source: miEAA, miRWalk GO mature

microRNAs (3):
- hsa-miR-26b-5p
- hsa-miR-1-3p
- hsa-miR-9-5p

microRNA set: GO0001580 detection of chemical stimulus involved in sensory perception of bitter taste
